UNC119B (Homo sapiens): relations recorded in curated interaction databases

UNC119B interacts with ABHD10 (DIP) [PMID 26455799]; AIFM1 (DIP) [PMID 26455799]; ARL2 (BioGRID) [PMID 33961781]; ARL2BP (DIP) [PMID 26455799]; ARL3 (IntAct/DIP/BioGRID) [PMID 26455799, 27173435, 33961781]; AVPI1 (BioGRID) [PMID 33961781]; C2orf50 (BioGRID) [PMID 33961781]; CDK5 (BioGRID) [PMID 33961781]; CFAP36 (DIP) [PMID 26455799]; CYS1 (BioGRID) [PMID 33961781]; DNAAF9 (DIP) [PMID 26455799]; DYRK1A (BioGRID) [PMID 30773093]; EGLN3 (BioGRID) [PMID 26972000]; FAM131C (BioGRID) [PMID 33961781]; FAM13A (BioGRID) [PMID 33961781]; GNAT1 (IntAct) [PMID 22960633]; GNAT2 (BioGRID) [PMID 26186194, 33961781]; LCK (BioGRID) [PMID 36736316]; LZTS2 (BioGRID) [PMID 29395067, 33961781]; MOV10 (BioGRID) [PMID 22658674]; NPHP3 (IntAct/BioGRID) [PMID 22960633, 28514442, 33961781]; NUSAP1 (BioGRID) [PMID 33961781]; NXF1 (BioGRID) [PMID 22658674]; PALD1 (BioGRID) [PMID 33961781]; PDE6D (DIP) [PMID 26455799].
UNC119B interacts with PRKACA (BioGRID) [PMID 33957083]; PSKH2 (IntAct/BioGRID) [PMID 26186194, 28514442, 33961781]; RBM8A (BioGRID) [PMID 22939629]; RNASEL (IntAct/BioGRID) [PMID 32707033]; RNF34 (IntAct/BioGRID) [PMID 28514442, 33961781]; RPL23 (DIP) [PMID 26455799]; RPS27A (DIP) [PMID 26455799]; SAE1 (BioGRID) [PMID 35831314]; SIPA1L2 (BioGRID) [PMID 33961781]; SLA2 (BioGRID) [PMID 33961781]; SPDEF (BioGRID) [PMID 33961781]; SRSF9 (BioGRID) [PMID 22939629]; STK16 (BioGRID) [PMID 33961781]; TENT4B (BioGRID) [PMID 26496610]; TRIM67 (BioGRID) [PMID 36215168]; UBA52 (DIP) [PMID 26455799]; UBAC1 (BioGRID) [PMID 22939629]; UBB (DIP) [PMID 26455799]; UBC (DIP) [PMID 26455799]; UNC119 (IntAct/DIP/BioGRID) [PMID 26455799, 28514442, 33961781]; YWHAB (DIP) [PMID 26455799]; YWHAG (DIP) [PMID 26455799]; YWHAH (DIP) [PMID 26455799]; YWHAQ (DIP) [PMID 26455799]; YWHAZ (DIP) [PMID 26455799].
UNC119B interacts with ZFC3H1 (IntAct/BioGRID) [PMID 26496610]; ZRANB1 (BioGRID) [PMID 35944360].